Gene set: RERG-AS1
Species: Homo sapiens
Database: Enrichr library lncHUB lncRNA Co-Expression
Set type: genes whose expression correlates most with the named gene across public RNA-seq samples
Resource: https://amp.pharm.mssm.edu/lnchub/

Genes (100):
CHIC1, ANKRD26, ATP6V0D2, PHC3, GPAT3, STPG2, ALMS1, ELOA3P, CA12, OR14A2, LRP1B, KIAA0825, VPS13B, MON2, ZNF782, RNF113B, ANKRD36B, PLCG2, SYT10, ANKRD30B, PPARGC1A, SNX13, ZBTB37, OXCT1, STH,
MBD5, ANKRD30A, ATP10D, CPEB4, PCBD2, GARIN6, ZNF407, POU5F2, MINDY2, CCDC7, POTEI, ERP27, OR9A2, PLCZ1, CLNK, GPRIN3, PLCL2, ZNF717, CCDC144A, MYO9A, ATP6V1A, ADAM20, TBC1D19, ACSS3, ZBED6,
LIN7A, KIAA1328, MOB1B, ELOA2, FNIP1, ZNF91, DGKI, INPP4B, POTED, KLHL3, WDFY3, SMIM24, SPMIP2, MAN2A1, PICALM, PATJ, RCAN2, OR1L6, PBOV1, ZNF587B, ZBTB20, CLCNKB, TAS2R30, TAS2R3, TBC1D1,
ARL6, NOTCH2NLA, FXYD2, CUL5, SLC16A7, ACAT1, RNF152, USF3, DEFB108B, ZNF493, ATXN7, EPB41L4A, THSD7A, ELOA3BP, PRKAA2, FXYD6-FXYD2, OR1L8, OR13G1, DNAH14, OR14K1, ANKRD36, USP17L7, BLTP1, TAS2R13, OR1B1
